Organism: Homo sapiens
Source: Alliance of Genome Resources disease annotations
Evidence codes: IAGP association of genotype and phenotype; IEA electronic annotation

Associated genes (1):
- LRP2 (LDL receptor related protein 2): implicated via orthology, IEA based on Lrp2 (Mmu) | implicated, IAGP

Disease: Donnai-Barrow syndrome
A syndrome that is characterized by facial and ocular abnormalities, sensorineural hearing loss, agenesis of the corpus callosum, variable intellectual disability, and proteinuria that has material basis in homozygous or compound heterozygous mutation in the LDL receptor related protein 2 gene (LRP2) on chromosome 2q31.
Identifier: DOID:0090144
Synonyms: DBS-FOAR syndrome; diaphragmatic hernia, exomphalos, absent corpus callosum, hypertelorism, myopia, and sensorineural deafness; diaphragmatic hernia, exomphalos, absent corpus callosum, hypertelorism, myopia, sensorineural deafness, and proteinuria; diaphragmatic hernia-exomphalos-corpus callosum agenesis; diaphragmatic hernia-exomphalos-hypertelorism syndrome; diaphragmatic hernia-hypertelorism-myopia-deafness syndrome
Parent terms: is a autosomal recessive disease; is a sensorineural hearing loss; is a myopia; is a syndrome; is a congenital diaphragmatic hernia; is a renal tubular transport disease; is a proteinuria; is a Agenesis of Corpus Callosum
